Organism: Homo sapiens
Source: Harmonizome dataset DisGeNET Gene-Disease Associations
Set type: disease
Association: gene-disease associations curated from genetic association studies
Measurement: genetic association by data aggregation from genome-wide association and other genetic association studies

Genes (111):
- ACAN (aggrecan)
- ACTA1 (actin alpha 1, skeletal muscle)
- APC2 (APC regulator of Wnt signaling pathway 2)
- ARSB (arylsulfatase B)
- ATP7A (ATPase copper transporting alpha)
- ATRX (ATRX chromatin remodeler)
- AUTS2 (activator of transcription and developmental regulator AUTS2)
- B3GALT6 (beta-1,3-galactosyltransferase 6)
- BAZ1B (bromodomain adjacent to zinc finger domain 1B)
- BCOR (BCL6 corepressor)
- BPNT2 (3'(2'), 5'-bisphosphate nucleotidase 2)
- BRAF (B-Raf proto-oncogene, serine/threonine kinase)
- CA2 (carbonic anhydrase 2)
- CBS (cystathionine beta-synthase)
- CFL2 (cofilin 2)
- CHST3 (carbohydrate sulfotransferase 3)
- CLCN7 (Cl-/H+ antiporter 7)
- CLIP2 (CAP-Gly domain containing linker protein 2)
- COG5 (component of oligomeric golgi complex 5)
- COL11A1 (collagen type XI alpha 1 chain)
- COL2A1 (collagen type II alpha 1 chain)
- COL9A1 (collagen type IX alpha 1 chain)
- COL9A2 (collagen type IX alpha 2 chain)
- COL9A3 (collagen type IX alpha 3 chain)
- COMP (cartilage oligomeric matrix protein)
- CPT2 (carnitine palmitoyltransferase 2)
- CTC1 (CST telomere replication complex component 1)
- CTNS (cystinosin, lysosomal cystine transporter)
- CYP19A1 (cytochrome P450 family 19 subfamily A member 1)
- DYM (dymeclin)
- DYNC2LI1 (dynein cytoplasmic 2 light intermediate chain 1)
- EIF2AK3 (eukaryotic translation initiation factor 2 alpha kinase 3)
- ELN (elastin)
- ENPP1 (ectonucleotide pyrophosphatase/phosphodiesterase 1)
- EVC (EvC ciliary complex subunit 1)
- EVC2 (EvC ciliary complex subunit 2)
- EXT1 (exostosin glycosyltransferase 1)
- EXT2 (exostosin glycosyltransferase 2)
- FBN1 (fibrillin 1)
- FLNA (filamin A)
- FN1 (fibronectin 1)
- GALNS (galactosamine (N-acetyl)-6-sulfatase)
- GAN (gigaxonin)
- GHRHR (growth hormone releasing hormone receptor)
- GLB1 (galactosidase beta 1)
- GLI1 (GLI family zinc finger 1)
- GNPTG (N-acetylglucosamine-1-phosphate transferase subunit gamma)
- GTF2I (general transcription factor IIi)
- GTF2IRD1 (GTF2I repeat domain containing 1)
- GUSB (glucuronidase beta)
- HBB (hemoglobin subunit beta)
- HERC2 (HECT and RLD domain containing E3 ubiquitin protein ligase 2)
- HSPG2 (heparan sulfate proteoglycan 2)
- IARS2 (isoleucyl-tRNA synthetase 2, mitochondrial)
- IDUA (alpha-L-iduronidase)
- IFIH1 (interferon induced with helicase C domain 1)
- IFT57 (intraflagellar transport 57)
- IL2RG (interleukin 2 receptor subunit gamma)
- KIF22 (kinesin family member 22)
- KIF7 (kinesin family member 7)
- KLHL41 (kelch like family member 41)
- KRAS (KRas proto-oncogene, GTPase)
- LIFR (LIF receptor subunit alpha)
- LIMK1 (LIM domain kinase 1)
- LMOD3 (leiomodin 3)
- LONP1 (lon peptidase 1, mitochondrial)
- LOXL3 (lysyl oxidase like 3)
- MAGEL2 (MAGE family member L2)
- MAP2K1 (mitogen-activated protein kinase kinase 1)
- MAP2K2 (mitogen-activated protein kinase kinase 2)
- MATN3 (matrilin 3)
- MCTP2 (multiple C2 and transmembrane domain containing 2)
- MEGF8 (multiple EGF like domains 8)
- MKRN3 (makorin ring finger protein 3)
- MMP13 (matrix metallopeptidase 13)
- NDN (necdin, MAGE family member)
- NEB (nebulin)
- NF1 (neurofibromin 1)
- NKX3-2 (NK3 homeobox 2)
- NOTCH2 (notch receptor 2)
- NPAP1 (nuclear pore associated protein 1)
- NSD1 (nuclear receptor binding SET domain protein 1)
- OCRL (OCRL inositol polyphosphate-5-phosphatase)
- ORC1 (origin recognition complex subunit 1)
- PEPD (peptidase D)
- PTCH1 (patched 1)
- RAB23 (RAB23, member RAS oncogene family)
- RAB33B (RAB33B, member RAS oncogene family)
- RFC2 (replication factor C subunit 2)
- RUNX2 (RUNX family transcription factor 2)
- SERPINH1 (serpin family H member 1)
- SETD2 (SET domain containing 2, histone lysine methyltransferase)
- SFRP4 (secreted frizzled related protein 4)
- SHOX (SHOX homeobox)
- SKI (SKI proto-oncogene)
- SLC10A7 (solute carrier family 10 member 7)
- SLC26A2 (solute carrier family 26 member 2)
- SNRPN (small nuclear ribonucleoprotein polypeptide N)
- SPART (spartin)
- SYNGAP1 (synaptic Ras GTPase activating protein 1)
- TBL2 (transducin beta like 2)
- TGFB1 (transforming growth factor beta 1)
- TNFSF11 (TNF superfamily member 11)
- TONSL (tonsoku like, DNA repair protein)
- TPM2 (tropomyosin 2)
- TRPS1 (transcriptional repressor GATA binding 1)
- TRPV4 (transient receptor potential cation channel subfamily V member 4)
- TUBB3 (tubulin beta 3 class III)
- VDR (vitamin D receptor)
- VPS13B (vacuolar protein sorting 13 homolog B)
- ZBTB20 (zinc finger and BTB domain containing 20)

Gene set: Knee Joint Valgus Deformity
Link: https://www.disgenet.org/browser/0/1/0/C0576093
